VITAMIN B12 MEASUREMENT
Homo sapiens, DisGeNET, all sources

UMLS: C0202252
Class: Laboratory Procedure

Score 0.1 to 0.3 (13):
- ALPL (alkaline phosphatase, biomineralization associated)
- MS4A3 (membrane spanning 4-domains A3)
- FUT2 (fucosyltransferase 2 (H blood group))
- MTHFR (methylenetetrahydrofolate reductase)
- MMUT (methylmalonyl-CoA mutase)
- TCN1 (transcobalamin 1)
- CUBN (cubilin)
- GABBR2 (gamma-aminobutyric acid type B receptor subunit 2)
- RASIP1 (Ras interacting protein 1)
- FIGN (fidgetin, microtubule severing factor)
- NBPF3 (NBPF member 3)
- PRELID2 (PRELI domain containing 2)
- CLYBL (citramalyl-CoA lyase)
